Phenotype: resistance to chemicals: decreased (enniatin)
Species: Saccharomyces cerevisiae S288C
Database: Saccharomyces Genome Database phenotype annotations
Parent terms: is a resistance to chemicals: decreased

Genes whose perturbation gives this phenotype (78):
- ACB1 (long-chain fatty acid transporter ACB1): null, homozygous diploid, systematic mutation set PMID:24360837
- ACC1 (acetyl-CoA carboxylase ACC1): null, heterozygous diploid, systematic mutation set PMID:24360837
- ARF1 (Arf family GTPase ARF1): null, homozygous diploid, systematic mutation set PMID:24360837
- ARL1 (Arf family GTPase ARL1): null, homozygous diploid, systematic mutation set PMID:24360837
- ARL3 (Arf family GTPase ARL3): null, homozygous diploid, systematic mutation set PMID:24360837
- BRE5 (Bre5p): null, homozygous diploid, systematic mutation set PMID:24360837
- BST1 (Bst1p): null, homozygous diploid, systematic mutation set PMID:24360837
- CKA2 (casein kinase 2 catalytic subunit CKA2): null, homozygous diploid, systematic mutation set PMID:24360837
- CNM1 (Cnm1p): null, heterozygous diploid, systematic mutation set PMID:24360837
- COG6 (Golgi transport complex subunit COG6): null, homozygous diploid, systematic mutation set PMID:24360837
- COG7 (Golgi transport complex subunit COG7): null, homozygous diploid, systematic mutation set PMID:24360837
- CST6 (Cst6p): null, homozygous diploid, systematic mutation set PMID:24360837
- ELO2 (fatty acid elongase ELO2): null, homozygous diploid, systematic mutation set PMID:24360837
- ERD1 (Erd1p): null, homozygous diploid, systematic mutation set PMID:24360837
- ERG5 (C-22 sterol desaturase): null, homozygous diploid, systematic mutation set PMID:24360837
- ERV14 (cornichon family protein): null, homozygous diploid, systematic mutation set PMID:24360837
- GDA1 (guanosine diphosphatase): null, homozygous diploid, systematic mutation set PMID:24360837
- GET3 (guanine nucleotide exchange factor GET3): null, homozygous diploid, systematic mutation set PMID:24360837
- GYP1 (GTPase-activating protein GYP1): null, homozygous diploid, systematic mutation set PMID:24360837
- HRB1 (mRNA-binding protein): null, heterozygous diploid, systematic mutation set PMID:24360837
- HUR1 (Hur1p): null, homozygous diploid, systematic mutation set PMID:24360837
- INP53 (phosphatidylinositol-3-/phosphoinositide 5-phosphatase INP53): null, homozygous diploid, systematic mutation set PMID:24360837
- IPT1 (inositolphosphotransferase): null, homozygous diploid, systematic mutation set PMID:24360837
- IRA2 (Ras GTPase activating protein IRA2): null, homozygous diploid, systematic mutation set PMID:24360837
- KRE6 (beta-glucan synthesis-associated protein KRE6): null, homozygous diploid, systematic mutation set PMID:24360837
- LAF1 (Laf1p): null, homozygous diploid, systematic mutation set PMID:24360837
- LAM1 (Lam1p): null, homozygous diploid, systematic mutation set PMID:24360837
- LRO1 (phospholipid:diacylglycerol acyltransferase): null, homozygous diploid, systematic mutation set PMID:24360837
- MAK10 (Mak10p): null, homozygous diploid, systematic mutation set PMID:24360837
- MAK3 (peptide alpha-N-acetyltransferase MAK3): null, homozygous diploid, systematic mutation set PMID:24360837
- MCM2 (MCM DNA helicase complex subunit MCM2): null, heterozygous diploid, systematic mutation set PMID:24360837
- MDY2 (Mdy2p): null, homozygous diploid, systematic mutation set PMID:24360837
- MFT1 (Mft1p): null, homozygous diploid, systematic mutation set PMID:24360837
- MIT1 (Mit1p): null, homozygous diploid, systematic mutation set PMID:24360837
- NAM8 (Nam8p): null, heterozygous diploid, systematic mutation set PMID:24360837
- OSH3 (oxysterol-binding protein related protein OSH3): null, heterozygous diploid, systematic mutation set PMID:24360837; null, homozygous diploid, systematic mutation set PMID:24360837
- PDR1 (drug-responsive transcription factor PDR1): null, heterozygous diploid, systematic mutation set PMID:24360837
- PEP8 (retromer subunit PEP8): null, homozygous diploid, systematic mutation set PMID:24360837
- PHO80 (Pho80p): null, homozygous diploid, systematic mutation set PMID:24360837
- PMR1 (Ca(2+)/Mn(2+)-transporting P-type ATPase PMR1): null, homozygous diploid, systematic mutation set PMID:24360837
- PTR2 (Ptr2p): null, homozygous diploid, systematic mutation set PMID:24360837
- QRI5 (mitochondrial 37S ribosomal protein mS38 QRI5): null, homozygous diploid, systematic mutation set PMID:24360837
- RAV2 (Rav2p): null, homozygous diploid, systematic mutation set PMID:24360837
- RBK1 (putative ribokinase): null, heterozygous diploid, systematic mutation set PMID:24360837
- RET2 (coatomer subunit delta): null, heterozygous diploid, systematic mutation set PMID:24360837
- RSN1 (Rsn1p): null, heterozygous diploid, systematic mutation set PMID:24360837
- RUD3 (Rud3p): null, homozygous diploid, systematic mutation set PMID:24360837
- SAM4 (S-adenosylmethionine-homocysteine S-methyltransferase SAM4): null, heterozygous diploid, systematic mutation set PMID:24360837
- SCS2 (phosphatidylinositol-binding protein SCS2): null, homozygous diploid, systematic mutation set PMID:24360837
- SEC66 (Sec63 complex subunit SEC66): null, homozygous diploid, systematic mutation set PMID:24360837
- SEC72 (Sec63 complex subunit SEC72): null, homozygous diploid, systematic mutation set PMID:24360837
- SET6 (Set6p): null, heterozygous diploid, systematic mutation set PMID:24360837
- SIP3 (Sip3p): null, homozygous diploid, systematic mutation set PMID:24360837
- SNF11 (Snf11p): null, homozygous diploid, systematic mutation set PMID:24360837
- SWA2 (auxilin-like protein SWA2): null, homozygous diploid, systematic mutation set PMID:24360837
- SYS1 (Sys1p): null, homozygous diploid, systematic mutation set PMID:24360837
- TAF1 (histone acetyltransferase): null, heterozygous diploid, systematic mutation set PMID:24360837
- TLG2 (t-SNARE syntaxin TLG2): null, homozygous diploid, systematic mutation set PMID:24360837
- UBP3 (mRNA-binding ubiquitin-specific protease UBP3): null, homozygous diploid, systematic mutation set PMID:24360837
- VAM10 (Vam10p): null, homozygous diploid, systematic mutation set PMID:24360837
- VAN1 (Van1p): null, homozygous diploid, systematic mutation set PMID:24360837
- VPS29 (retromer subunit VPS29): null, homozygous diploid, systematic mutation set PMID:24360837
- VPS30 (beclin 1): null, homozygous diploid, systematic mutation set PMID:24360837
- VPS35 (retromer subunit VPS35): null, homozygous diploid, systematic mutation set PMID:24360837
- VPS5 (sorting nexin 1): null, homozygous diploid, systematic mutation set PMID:24360837
- VPS501 (sorting nexin family protein): null, heterozygous diploid, systematic mutation set PMID:24360837
- VPS63 (Vps63p): null, homozygous diploid, systematic mutation set PMID:24360837
- VPS74 (Vps74p): null, homozygous diploid, systematic mutation set PMID:24360837
- VRP1 (Vrp1p): null, homozygous diploid, systematic mutation set PMID:24360837
- XDJ1 (Xdj1p): null, heterozygous diploid, systematic mutation set PMID:24360837
- YDR203W: null, homozygous diploid, systematic mutation set PMID:24360837
- YER084W (uncharacterized protein): null, homozygous diploid, systematic mutation set PMID:24360837
- YER119C-A: null, homozygous diploid, systematic mutation set PMID:24360837
- YME2 (Yme2p): null, homozygous diploid, systematic mutation set PMID:24360837
- YOR1 (ATP-binding cassette transporter YOR1): null, heterozygous diploid, systematic mutation set PMID:24360837; null, homozygous diploid, systematic mutation set PMID:24360837
- YPP1 (Ypp1p): null, heterozygous diploid, systematic mutation set PMID:24360837
- YPR050C: null, homozygous diploid, systematic mutation set PMID:24360837
- YSP2 (Ysp2p): null, homozygous diploid, systematic mutation set PMID:24360837
